mmu-miR-181c-3p
Mus musculus, DIANA-TarBase v9

Targets supported by HITS-CLIP (30):
- Abcc1 (ATP-binding cassette, sub-family C member 1)
- Arhgap12 (Rho GTPase activating protein 12)
- Asb15 (ankyrin repeat and SOCS box-containing 15)
- Atp6v0a2 (ATPase, H+ transporting, lysosomal V0 subunit A2)
- Bpnt2 (3'(2'), 5'-bisphosphate nucleotidase 2)
- Cnot6l (CCR4-NOT transcription complex, subunit 6-like)
- Dnajc7 (DnaJ heat shock protein family (Hsp40) member C7)
- Dsp (desmoplakin)
- Dst (dystonin)
- Fermt2 (fermitin family member 2)
- Gata6 (GATA binding protein 6)
- Hspa9 (heat shock protein family A (Hsp70) member 9)
- Hsph1 (heat shock 105kDa/110kDa protein 1)
- Kdm7a (lysine (K)-specific demethylase 7A)
- Macf1 (microtubule-actin crosslinking factor 1)
- Manea (mannosidase, endo-alpha)
- Mfge8 (milk fat globule EGF and factor V/VIII domain containing)
- Mtx2 (metaxin 2)
- Myo10 (myosin X)
- Ncbp1 (nuclear cap binding protein subunit 1)
- Ndufb10 (NADH:ubiquinone oxidoreductase subunit B10)
- Polr2a (polymerase (RNA) II (DNA directed) polypeptide A)
- Sec24c (SEC24 homolog C, COPII coat complex component)
- Slc25a13 (solute carrier family 25 (mitochondrial carrier, adenine nucleotide translocator), member 13)
- Sos2 (SOS Ras/Rho guanine nucleotide exchange factor 2)
- Tmbim4 (transmembrane BAX inhibitor motif containing 4)
- Ttn (titin)
- Vcp (valosin containing protein)
- Wdr37 (WD repeat domain 37)
- Zc3hc1 (zinc finger, C3HC type 1)
